negative regulation of gap junction assembly
Mus musculus, Gene Ontology annotations

Any process that stops, prevents or reduces the frequency, rate or extent of gap junction assembly.

Identifier: GO:1903597
Synonyms: down regulation of gap junction assembly; down-regulation of gap junction assembly; downregulation of gap junction assembly
Parent terms: is a negative regulation of cell junction assembly; is a regulation of gap junction assembly
Regulates: negatively regulates gap junction assembly
Aspect: biological process
Evidence codes: IEA electronic annotation; IMP mutant phenotype; ISO sequence orthology

Genes annotated directly (2):
- Il1b (interleukin 1 beta): involved in, IEA; ISO
- Ace (angiotensin I converting enzyme): involved in, IMP (occurs in heart left ventricle; occurs in cardiac muscle cell) PMID:25017399
